GO term: diolein transacylation activity
Species: Mus musculus
Database: Gene Ontology annotations
Description: Catalysis of the reaction: diolein + mono-olein = triolein + glycerol. Mono-olein, also known as mono-oleoylglycerol, is the monoglyceride formed from oleic acid, 9-octodecenoic acid; diolein is also known as dioleoylglycerol, and triolein as trioleoylglycerol and olein.
Identifier: GO:0051265
Synonyms: acyl-CoA-independent diolein transacylation; dioleoylglycerol O-acyltransferase activity; dioleoylglycerol transacylase activity; DOG transacylation
Parent terms: is a acylglycerol O-acyltransferase activity
Aspect: molecular function
Evidence codes: IBA biological aspect of ancestor; ISO sequence orthology; ISS sequence or structural similarity

Genes annotated directly (3):
- Pnpla2 (patatin-like phospholipase domain containing 2): enables, ISS; IBA; ISO
- Pnpla3 (patatin-like phospholipase domain containing 3): enables, IBA; ISO
- Pnpla5 (patatin-like phospholipase domain containing 5): enables, IBA
